methylmalonyl-CoA epimerase activity
Xenopus laevis, Gene Ontology annotations

Catalysis of the reaction: (R)-methylmalonyl-CoA = (S)-methylmalonyl-CoA.

Identifier: GO:0004493
Parent terms: is a racemase and epimerase activity
Aspect: molecular function
Evidence codes: IEA electronic annotation

Genes annotated directly (1):
- mcee.S (methylmalonyl-CoA epimerase S homeolog): enables, IEA
